GO term: endonucleolytic cleavage in ITS1 to separate SSU-rRNA from 5.8S rRNA and LSU-rRNA from tricistronic rRNA transcript (SSU-rRNA, 5.8S rRNA, LSU-rRNA)
Species: Dictyostelium discoideum
Database: Gene Ontology annotations
Description: Endonucleolytic cleavage between the SSU-rRNA and the 5.8S rRNA of an rRNA molecule originally produced as a tricistronic rRNA transcript that contained the Small SubUnit (SSU) rRNA, the 5.8S rRNA, and the Large SubUnit (LSU) rRNA, in that order, from 5' to 3' along the primary transcript.
Identifier: GO:0000447
Parent terms: is a endonucleolytic cleavage of tricistronic rRNA transcript (SSU-rRNA, 5.8S rRNA, LSU-rRNA); part of maturation of SSU-rRNA from tricistronic rRNA transcript (SSU-rRNA, 5.8S rRNA, LSU-rRNA); part of maturation of 5.8S rRNA from tricistronic rRNA transcript (SSU-rRNA, 5.8S rRNA, LSU-rRNA)
Aspect: biological process
Evidence codes: IBA biological aspect of ancestor

Genes annotated directly: involved in, IBA (10):
rps21, DDB_G0292468, rcl1, esf2, drpp40, rrs1, pop1, DDB_G0293412, DDB_G0276255, fcf1
